Organism: Homo sapiens
Source: Harmonizome dataset HMDB Metabolites of Enzymes
Set type: metabolite
Association: protein-metabolite associations by manual literature curation
Measurement: association by literature curation

Genes (34):
- APOC3 (apolipoprotein C3)
- CEL (carboxyl ester lipase)
- CETP (cholesteryl ester transfer protein)
- MGLL (monoglyceride lipase)
- CPT1A (carnitine palmitoyltransferase 1A)
- APOA4 (apolipoprotein A4)
- LIPE (lipase E, hormone sensitive type)
- DGAT1 (diacylglycerol O-acyltransferase 1)
- PNPLA3 (patatin like domain 3, 1-acylglycerol-3-phosphate O-acyltransferase)
- P4HB (prolyl 4-hydroxylase subunit beta)
- DGAT2 (diacylglycerol O-acyltransferase 2)
- MOGAT1 (monoacylglycerol O-acyltransferase 1)
- PNLIP (pancreatic lipase)
- LPL (lipoprotein lipase)
- PLB1 (phospholipase B1)
- LIPA (lipase A, lysosomal acid type)
- APOA1 (apolipoprotein A1)
- CD36 (CD36 molecule (CD36 blood group))
- LIPC (lipase C, hepatic type)
- PNPLA4 (patatin like domain 4, phospholipase and triacylglycerol lipase)
- CPT2 (carnitine palmitoyltransferase 2)
- SLC27A1 (solute carrier family 27 member 1)
- PNLIPRP1 (pancreatic lipase related protein 1)
- APOA5 (apolipoprotein A5)
- MTTP (microsomal triglyceride transfer protein)
- LIPF (lipase F, gastric type)
- MOGAT3 (monoacylglycerol O-acyltransferase 3)
- CES1 (carboxylesterase 1)
- CPT1B (carnitine palmitoyltransferase 1B)
- PNLIPRP2 (pancreatic lipase related protein 2 (gene/pseudogene))
- APOE (apolipoprotein E)
- MOGAT2 (monoacylglycerol O-acyltransferase 2)
- APOB (apolipoprotein B)
- LIPG (lipase G, endothelial type)

Gene set: TG(22:0/22:1(13Z)/18:3(9Z,12Z,15Z))
Link: http://www.hmdb.ca/metabolites/HMDB46599
